Organism: Homo sapiens
Source: Harmonizome
Phenotype-causing gene mutations of human phenotypes from disease knowledgebases

large cafe-au-lait macules with irregular margins: GNAS
  Large hypermelanotic macules with jagged borders. (Human Phenotype Ontology, HP_0005605)
anterior pituitary dysgenesis: GLI2, HESX1, LHX3, SIX3, SOX2, TBX3
  Absence or underdevelopment of the anterior pituitary gland, also known as the adenohypophysis. (Human Phenotype Ontology, HP_0010625)
multiple glomerular cysts: HNF1B
  The presence of many cysts in the glomerulus of the kidney related to dilatation of the Bowman's capsule. (Human Phenotype Ontology, HP_0100611)
aplasia involving bones of the lower limbs: LMBR1, MIPOL1
decreased mean platelet volume: WAS
  Average platelet volume below the lower limit of the normal reference interval. (Human Phenotype Ontology, HP_0005537)
absence of pubertal development: NR0B1, TACR3
pyrimidine-responsive megaloblastic anemia: UMPS
  A type of megaloblastic anemia that improves upon administration of pyrimidine supplements such as uridylic acid and cytidylic acid. (Human Phenotype Ontology, HP_0003339)
polymicrogyria, anterior to posterior gradient: ADGRG1
thickened superior cerebellar peduncle: CEP290, NPHP1, TMEM216, TMEM67
  Increased width of the superior cerebellar peduncle. (Human Phenotype Ontology, HP_0002404)
progressive central visual loss: PITPNM3, PROM1
hurthle cell thyroid adenoma: CDC73
  A kind of thyroid adenoma characterized by the presence of oxyphil cells. (Human Phenotype Ontology, HP_0006781)
postauricular skin tag: GNAI3
  A rudimentary tag of ear tissue often containing a core of cartilage and located just in back of the auricle (outer part of the ear). (Human Phenotype Ontology, HP_0004451)
renal steatosis: EYA1, PCK1, PCK2
  Abnormal fat accumulation in the kidneys. (Human Phenotype Ontology, HP_0000799)
intermittent diarrhea: G6PC1, TYMP
extension of hair growth on temples to lateral eyebrow: FRAS1, FREM2, GRIP1
  A pattern of hair growth in which there is hair exnteding from the temples to the lateral eyebrows. (Human Phenotype Ontology, HP_0005325)
irregular distal femoral epiphysis: COL11A1
  Anomaly of the contour of the Distal epiphysis of femur such that its normally smooth appearance is irregular. (Human Phenotype Ontology, HP_0006407)
camptodactyly of 2nd-5th fingers: SMOC1
  The distal interphalangeal joint and/or the proximal interphalangeal joint of the second to fifth fingers cannot be extended to 180 degrees by either active or passive extension. (Human Phenotype Ontology, HP_0001215)
increased renal tubular phosphate reabsorption: FGF23, GALNT3, KL
fine, reticulate skin pigmentation: TINF2
lower limb pain: PRKRA
  An unpleasant sensation characterized by physical discomfort (such as pricking, throbbing, or aching) localized to the leg. (Human Phenotype Ontology, HP_0012514)
recurrent infections in infancy and early childhood: TAFAZZIN
  Recurrent infections at an early age with improvement in later childhood. (Human Phenotype Ontology, HP_0005437)
absent skin pigmentation: KIT, SNAI2, TYR
  Lack of skin pigmentation (coloring). (Human Phenotype Ontology, HP_0200098)
abnormality of galactoside metabolism: CTSA, GLB1
  Abnormality of galactoside metabolism. (Human Phenotype Ontology, HP_0004342)
pericardial effusion: ABCC9, CCBE1, LMNA, PMM2, PTPN14, SMAD4
  A pericardium disease that is characterized by an abnormal accumulation of fluid in the pericardial cavity. (Human Disease Ontology, DOID_118)
metaphyseal sclerosis: ACP5, COL2A1, CTC1, KIF22, NR5A1
  Abnormally increased density of metaphyseal bone. (Human Phenotype Ontology, HP_0004979)
reduced beta/alpha synthesis ratio: CD151, HBB, LCRB
  A reduction in the ratio of production of beta globin to that of alpha globin. This is the major abnormality in the various forms of beta thalassemia. (Human Phenotype Ontology, HP_0011906)
abnormality of lower-limb metaphyses: COL10A1, FGFR3, SETBP1, TRIP11, TRPV4
mixed respiratory and metabolic acidosis: RYR1
abnormal vertebral pedicle morphology: SMAD4
  Abnormal morphology of a vertebral pedical. (Human Phenotype Ontology, HP_0030277)
desquamative interstitial pneumonitis: ABCA3, SFTPB

Collection: HPO Gene-Disease Associations
